diaphyseal medullary stenosis with malignant fibrous histiocytoma
Xenopus tropicalis, Alliance of Genome Resources disease annotations

An osteochondrodysplasia that is characterized by pathologic fractures due to abnormal cortical growth and diaphyseal medullary stenosis and that has material basis in heterozygous mutation in the MTAP gene on chromosome 9p21.

Identifier: DOID:0080664
Synonyms: BDMF; bone dysplasia-medullary fibrosarcoma syndrome; bone dysplasia with malignant fibrous histiocytoma; bone dysplasia with medullary fibrosarcoma; diaphyseal medullary stenosis-bone malignancy syndrome; diaphyseal medullary stenosis-malignant fibrous histiocytoma syndrome
Parent terms: is a autosomal dominant disease; is a limb-girdle muscular dystrophy; is a osteochondrodysplasia; is a fibrous histiocytoma; is a Hereditary Neoplastic Syndromes
Evidence codes: IEA electronic annotation

Associated genes (1):
- mtap (methylthioadenosine phosphorylase): implicated via orthology, IEA based on MTAP (Hsa)
